Organism: Sus scrofa
Source: Gene Ontology annotations
Aspect: biological process
Evidence codes: IBA biological aspect of ancestor; IEA electronic annotation

Genes annotated directly (3):
- WDR12 (WD repeat domain 12): involved in, IBA; IEA
- BOP1 (BOP1 ribosomal biogenesis factor): involved in, IEA
- PES1 (pescadillo ribosomal biogenesis factor 1): involved in, IEA

Genes annotated directly: involved in, IBA (5):
- A0A8W4FC26
- FTSJ3 (FtsJ RNA 2'-O-methyltransferase 3)
- NSA2 (NSA2 ribosome biogenesis factor)
- RPF1 (ribosome production factor 1 homolog)
- URB1 (URB1 ribosome biogenesis homolog)

Further genes annotated to more specific terms (22):
- A0A286ZYG1
- A0A287A5G4
- A0A287B0X4
- ABT1 (activator of basal transcription 1)
- ERI1 (exoribonuclease 1)
- ERI2 (ERI1 exoribonuclease family member 2)
- ERI3 (ERI1 exoribonuclease family member 3)
- EXOSC1 (exosome component 1)
- EXOSC10 (exosome component 10)
- EXOSC2 (exosome component 2)
- EXOSC3 (exosome component 3)
- EXOSC7 (exosome component 7)
- EXOSC8 (exosome component 8)
- EXOSC9 (exosome component 9)
- FCF1 (FCF1 rRNA-processing protein)
- KRI1 (KRI1 homolog)
- NOL9 (nucleolar protein 9)
- NOP9 (NOP9 nucleolar protein)
- POP1 (POP1 homolog, ribonuclease P/MRP subunit)
- RPS21 (ribosomal protein S21)
- RRP9 (ribosomal RNA processing 9, U3 small nucleolar RNA binding protein)
- RRS1 (ribosome biogenesis regulator 1 homolog)

GO term: maturation of 5.8S rRNA from tricistronic rRNA transcript (SSU-rRNA, 5.8S rRNA, LSU-rRNA)
Any process involved in the maturation of an rRNA molecule originally produced as part of a tricistronic rRNA transcript that contained the Small SubUnit (SSU) rRNA, the 5.8S rRNA, and the Large SubUnit (LSU) rRNA, in that order, from 5' to 3' along the primary transcript.
Identifier: GO:0000466
Parent terms: is a maturation of 5.8S rRNA
Child terms with annotated genes: endonucleolytic cleavage in ITS1 to separate SSU-rRNA from 5.8S rRNA and LSU-rRNA from tricistronic rRNA transcript (SSU-rRNA, 5.8S rRNA, LSU-rRNA) (8); cleavage in ITS2 between 5.8S rRNA and LSU-rRNA of tricistronic rRNA transcript (SSU-rRNA, 5.8S rRNA, LSU-rRNA) (4); exonucleolytic trimming to generate mature 3'-end of 5.8S rRNA from tricistronic rRNA transcript (SSU-rRNA, 5.8S rRNA, LSU-rRNA) (11)
